Organism: Sus scrofa
Source: Gene Ontology annotations
Aspect: biological process
Further genes annotated only to more specific terms: 1062
Evidence codes: IBA biological aspect of ancestor; IEA electronic annotation

Genes annotated directly: involved in, IEA (78):
NKX2-4, MKKS, FOXE1, CELSR2, GDNF, ALX4, WNT10B, LOXL3, FOXI2, FOXS1, FRAS1, TGM1, SLIT3, SLC2A10, FOXI1, FOXD3, NOTCH2, WNT7B, WNT3A, TBC1D23, WNT7A, LRRK2, FOXE3, TGFBR2, FOXD4,
ADGRV1, FOXI3, NKX2-1, CASP8, NEK8, PLXNA3, CTNS, WNT3, FOXL1, ENPP1, ASCL5, FOXP1, HNF1B, EREG, TIGD5, CELSR1, DLG5, RBPJ, CSF1R, IFT54, NUP133, FOXC2, SCN5A, WNT2, HES5,
SHH, FOXD1, WNT2B, INSR, FZD3, INHBA, FOXL2, FOXC1, CER1, GATA6, UBE3A, FOXP2, AGRN, NTRK3, ASCL4, GSC, EPHA2, PAX4, LRP5, TGFBR3, WDR11, HGF, DLL4, ST14, WNT10A,
FGFR1, FOXD2, LOC100736566

Genes annotated directly: involved in, IBA (9):
NRG3, FXR2, TLX2, TLX1, FMR1, SOBP, GH1, FXR1, TLX3

GO term: animal organ development
Development of a tissue or tissues that work together to perform a specific function or functions. Development pertains to the process whose specific outcome is the progression of a structure over time, from its formation to the mature structure. Organs are commonly observed as visibly distinct structures, but may also exist as loosely associated clusters of cells that work together to perform a specific function or functions.
Identifier: GO:0048513
Synonyms: development of an organ; organogenesis
Parent terms: is a animal gross anatomical part developmental process
Child terms with annotated genes: kidney development (121); placenta development (29); brain development (242); sensory organ development (211); heart development (208); muscle organ development (84); gonad development (80); animal organ morphogenesis (324); respiratory tube development (36); lung development (36); pancreas development (25); animal organ regeneration (1); biomineral tissue development (32); skin development (114); maintenance of animal organ identity (4); hematopoietic or lymphoid organ development (27); embryonic organ development (159); gland development (85); animal organ maturation (9); genitalia development (15); cartilage development (46); convergent extension involved in organogenesis (1); uterus development (6); urinary bladder development (2); bone development (57); trachea development (1); mesenchyme development (98); adipose tissue development (12); gallbladder development (1); ureter development (6)
